Organism: Homo sapiens
Source: Harmonizome dataset HMDB Metabolites of Enzymes
Set type: metabolite
Association: protein-metabolite associations by manual literature curation
Measurement: association by literature curation

Genes (77):
PLD1 BDH1 ABCB4 PLA2G3 PLD6 ATP10D ATP11B LYPLA2 ARFGAP1 PLA2G12A PLA2G12B PLD4 PLSCR4 PCYT1A PEMT PLD3 PLCD3 PLA2G2E LRAT PITPNA PLSCR5 ATP11A PLA2G4E LCAT PLSCR3
ATP11C PITPNM1 SGMS2 PNPLA6 PLA2G4B APOA5 LPCAT1 LPCAT2 LPCAT3 PLA2G5 MOGAT2 ATP8A2 PLSCR2 ATP8B3 SGMS1 CHPT1 LYPLA1 CLC PLA2G4C SCGB1A1 ATP8B1 PLA2G2A PITPNM3 PTDSS1 ATP9A
PLA2G4D PLD2 ATP10A PLA2G10 PITPNM2 ATP8B2 PLA2G6 ATP10B PLA2G4A PLA2G2C PLSCR1 PCYT1B PITPNB PCTP ATP8A1 PLA2G1B PEBP4 CHKA PEBP1 PLTP PLB1 PLA2G2F PLA2G4F PLA2G2D CEPT1
ATP8B4 PLA2G15

Gene set: PC(20:3(5Z,8Z,11Z)/16:0)
Link: http://www.hmdb.ca/metabolites/HMDB08364
